Cell type: Mesenchymal cell, Lung, Lung adenocarcinoma
Species: Homo sapiens
Database: CellMarker 2.0
Cell Ontology: CL:0008019
Papers: CircRNA-ENO1 promoted glycolysis and tumor progression in lung adenocarcinoma through upregulating its host gene ENO1. Cell death & disease 2019 (PMID 31767835)
Tissue: Lung
Condition: Lung adenocarcinoma

Marker genes (1):
- N-cadherin: experiment (PMID 31767835)
